GO term: ciliary neurotrophic factor binding
Species: Rattus norvegicus
Database: Gene Ontology annotations
Description: Binding to the cytokine ciliary neurotrophic factor.
Identifier: GO:0070119
Synonyms: CNTF binding
Parent terms: is a cytokine binding
Aspect: molecular function
Evidence codes: ISO sequence orthology

Genes annotated directly (1):
- Il6r (interleukin 6 receptor): enables, ISO
